Organism: Mus musculus
Source: MSigDB 2026.2.Mm, GO molecular function

Members (158):
Aadac, Aadacl2, Aadacl2fm2, Aadacl3, AAdacl4fm3, Aars1, Aars2, Aarsd1, Abhd10, Abhd11, Abhd12, Abhd12b, Abhd15, Abhd16a, Abhd16b, Abhd2, Abhd3, Abhd4, Abhd5, Abhd6, Abhd8, Ache, Adprs, Adtrp, Aig1,
Aldh2, Aoah, Apmap, Aspg, Bche, Bphl, Car1, Car2, Cel, Ces1a, Ces1b, Ces1c, Ces1d, Ces1e, Ces1f, Ces1g, Ces1h, Ces2a, Ces2b, Ces2c, Ces2e, Ces2f, Ces2g, Ces2h, Ces3a,
Ces3b, Ces4a, Ces5a, Dagla, Daglb, Ddhd1, Ddhd2, Dgat1, Dph7, Dtd1, Dtd2, Enpp2, Ephx1, Etf1, Faah, Gde1, Gdpd1, Gdpd3, Gm8978, H6pd, Iars1, Iars2, Lars1, Lars2, Lcat,
Ldah, Lipa, Lipc, Lipe, Lipf, Lipg, Liph, Lipi, Lipn, Lipo1, Lipo2, Lipo4, Lpl, Lypla1, Lypla2, Macrod1, Macrod2, Mgll, Mrpl58, Nceh1, Ndst1, Ndst2, Ndst3, Notum, Oard1,
Oc90, Ovca2, Pafah1b2, Pafah1b3, Pafah2, Pgap6, Pgls, Pla1a, Pla2g10, Pla2g12a, Pla2g12b, Pla2g15, Pla2g1b, Pla2g2c, Pla2g2d, Pla2g2e, Pla2g2f, Pla2g3, Pla2g4a, Pla2g4b, Pla2g4c, Pla2g4d, Pla2g4e, Pla2g4f, Pla2g5,
Pla2g6, Pla2g7, Plaat1, Plaat3, Plaat5, Plb1, Pnlip, Pnliprp1, Pnliprp2, Pnpla2, Pnpla3, Pnpla5, Pnpla6, Pnpla7, Pnpla8, Pon1, Pon2, Pon3, Ppme1, Prdx6, Prdx6b, Proca1, Prorsd1, Ptrh1, Ptrh2,
Ptrhd1, Rgn, Rpe65, Siae, Tars2, Tnfaip6, Vars1, Vars2

Set: GOMF_CARBOXYLIC_ESTER_HYDROLASE_ACTIVITY
carboxylic ester hydrolase activity
Exact source: GO:0052689
